Interstitial progenitor cell, Fetal kidney
Homo sapiens, CellMarker 2.0

Papers: Single-cell transcriptomics reveals gene expression dynamics of human fetal kidney development. PLoS biology 2019 (PMID 30789893)
Tissue: Fetal kidney
Condition: normal

Marker genes (6):
- FOXD1 (forkhead box D1): experiment (PMID 30789893)
- CENPK (centromere protein K): experiment (PMID 30789893)
- TYMS (thymidylate synthetase): experiment (PMID 30789893)
- GDNF (glial cell derived neurotrophic factor): experiment (PMID 30789893)
- PCLAF (PCNA clamp associated factor): reported as KIAA0101; experiment (PMID 30789893)
- RRM2 (ribonucleotide reductase regulatory subunit M2): experiment (PMID 30789893)
